MP_ABNORMAL_PARANASAL_SINUS_MORPHOLOGY
Mus musculus, MSigDB 2026.2.Mm, Mammalian Phenotype Ontology

any structural anomaly of the paired air-filled cavities surrounded by the bones of the face that are lined by mucous membranes and are continuous with the nasal cavity

Exact source: MP:0002240

Members (5):
Aldh1a3, Ank, Cftr, Gas2l2, Pgap1
